# positive regulation of secretion (GO:0051047)

Organism: Caenorhabditis elegans
Source: WormEnrichr library GO Biological Process 2018
Set type: genes annotated to a Gene Ontology biological process

Genes (10):
aex-5, nlp-40, egl-21, aex-2, syx-3, aex-3, aex-6, aex-1, ric-7, aex-4
